response to progesterone
Mus musculus, Gene Ontology annotations

Any process that results in a change in state or activity of a cell or an organism (in terms of movement, secretion, enzyme production, gene expression, etc.) as a result of a progesterone stimulus.

Identifier: GO:0032570
Synonyms: response to progesterone stimulus
Parent terms: is a response to steroid hormone; is a response to ketone
Child terms with annotated genes: cellular response to progesterone stimulus (5)
Aspect: biological process
Evidence codes: IBA biological aspect of ancestor; IDA direct assay; IEA electronic annotation; IMP mutant phenotype; ISO sequence orthology; ISS sequence or structural similarity

Genes annotated directly (13):
- Oxt (oxytocin): involved in, ISO; IEA
- Cbr1b (carbonyl reductase 1B): involved in, ISO
- Errfi1 (ERBB receptor feedback inhibitor 1): acts upstream of or within, IDA PMID:20018910; IMP PMID:25976672; IMP PMID:28925396; IMP PMID:29843645
- Cav1 (caveolin 1, caveolae protein): acts upstream of or within, ISO PMID:12388746
- Cbr1 (carbonyl reductase 1): involved in, ISO
- Ncoa2 (nuclear receptor coactivator 2): acts upstream of or within, IMP (occurs in endometrium) PMID:24571987
- Csn1s1 (casein alpha s1): involved in, IBA
- Ncoa1 (nuclear receptor coactivator 1): involved in, ISO; IEA
- Yap1 (yes-associated protein 1): involved in, IEA; ISO
- Ptger2 (prostaglandin E receptor 2 (subtype EP2)): involved in, IDA PMID:10684792
- Mbp (myelin basic protein): involved in, ISO
- Tgfb3 (transforming growth factor, beta 3): involved in, ISS; ISO
- Nr1h3 (nuclear receptor subfamily 1, group H, member 3): involved in, IEA; ISO

Genes annotated directly: involved in, ISS; IEA; ISO (5):
- Abhd2 (abhydrolase domain containing 2)
- Tgfb1 (transforming growth factor, beta 1)
- Tgfb2 (transforming growth factor, beta 2)
- Ube3a (ubiquitin protein ligase E3A)
- Wbp2 (WW domain binding protein 2)

Genes annotated directly: involved in, IEA (12):
- Adh1 (alcohol dehydrogenase 1 (class I))
- Ccl2 (C-C motif chemokine ligand 2)
- Cldn4 (claudin 4)
- Fos (Fos proto-oncogene, AP-1 transcription factor subunit)
- Fosb (Fos B proto-oncogene, AP-1 transcription factor subunit)
- Gabrb1 (gamma-aminobutyric acid type A receptor subunit beta 1)
- Gpi1 (glucose-6-phosphate isomerase 1)
- Hspa8 (heat shock protein family A (Hsp70) member 8)
- Srebf1 (sterol regulatory element binding transcription factor 1)
- Tacr1 (tachykinin receptor 1)
- Tspo (translocator protein)
- Txnip (thioredoxin interacting protein)

Further genes annotated to more specific terms (5):
- Acod1 (aconitate decarboxylase 1)
- Sox10 (SRY (sex determining region Y)-box 10)
- Src (src proto-oncogene, non-receptor tyrosine kinase)
- Trerf1 (transcriptional regulating factor 1)
- Vps54 (VPS54 GARP complex subunit)
